MRPL3
Homo sapiens, Enrichr library huMAP

Set type: proteins that physically interact with the named protein or belong to its complex
Resource: http://proteincomplexes.org/

Genes (16):
- MRPL58 (mitochondrial ribosomal protein L58)
- MRPL54 (mitochondrial ribosomal protein L54)
- MRPL48 (mitochondrial ribosomal protein L48)
- MRPL21 (mitochondrial ribosomal protein L21)
- MRPL38 (mitochondrial ribosomal protein L38)
- MRPL32 (mitochondrial ribosomal protein L32)
- MRPL4 (mitochondrial ribosomal protein L4)
- MRPL9 (mitochondrial ribosomal protein L9)
- MRPL34 (mitochondrial ribosomal protein L34)
- MRPL12 (mitochondrial ribosomal protein L12)
- MRPL19 (mitochondrial ribosomal protein L19)
- MTERF3 (mitochondrial transcription termination factor 3)
- MRPL43 (mitochondrial ribosomal protein L43)
- MRPL47 (mitochondrial ribosomal protein L47)
- MRPL52 (mitochondrial ribosomal protein L52)
- MRPL28 (mitochondrial ribosomal protein L28)
